Fetal hepatocyte, Liver
Homo sapiens, CellMarker 2.0

Papers: Robust hepatitis E virus infection and transcriptional response in human hepatocytes. Proceedings of the National Academy of Sciences of the United States of America 2020 (PMID 31896581)
Tissue: Liver
Condition: normal

Marker genes (1):
- AFP (alpha fetoprotein): experiment (PMID 31896581)
